# Meis1 (Meis homeobox 1) (part 2 of 7)

Organism: Mus musculus
Source: UniBind robust binding sites
Method: ChIP-seq peaks with a well-placed motif match, within 1000 bases of a transcription start site; from most of the collection's experiments

Genes with a site, most supported first, continued:
Gm45339, 9430038I01Rik, Glrx3, Bet1l, Gm45785, Tmem80, Deaf1, Lsp1, Mrpl23, Tssc4, Nap1l4, Fadd, Fgf15, Tpcn2, Insr, Lig4, Gm45042, Erich1, ENSMUSG00000074461, Nek3, Golga7, 2310008N11Rik, Snord13, Gm38414, Tusc3,
B430010I23Rik, Mtus1, Pcm1, Gm45458, Ufsp2, Cfap96, Casp3, Primpol, Rwdd4a, Trappc11, Spcs3, Psd3, Gm22018, Uba52, Pgpep1, Myo9b, Haus8, Colgalt1, Fcho1, Zfp961, Tpm4, Nr3c2, Mmaa, ENSMUSG00000097174, Tbc1d9,
ENSMUSG00000074228, Tecr, Gm26887, Yju2b, Nfix, Junb, Lonp2, ENSMUSG00000074178, Adcy7, ENSMUSG00000093005, Nup93, Ciapin1, Coq9, Cklf, Ciao2b, Pard6a, Acd, Nutf2, Cyb5b, Wwp2, Ddx19b, Mon1b, Cmc2, Cenpn, Hsbp1,
Mvd, Rnf166, Ctu2, Trappc2l, Galns, Ankrd11, 2810013P06Rik, Tcf25, Trim67, Dnmt1, Tyk2, Kri1, Tmed1, Yipf2, Timm29, Ecsit, Pigyl, Prdm10, 4930517E14Rik, Srpra, Foxred1, Tmem218, Mir100hg, Gm36435, ENSMUSG00000060380,
Zw10, ENSMUSG00000105991, Ncam1, Il18, Gm25558, Btg4, Nrg4, Etfa, Peak1, Edc3, Arih1, Tle3, Coro2b, Pias1, Ints14, Hacd3, Gm22145, Vps13c, Anxa2, Mindy2, Tcf12, Gm38111, Gm27203, Gnb5, ENSMUSG00000111348,
Leo1, ENSMUSG00000065037, C920006O11Rik, Col12a1, Irak1bp1, Gm39388, Cyb5r4, Cep162, Morf4l1, Zic1, Xrn1, ENSMUSG00000097777, ENSMUSG00000100522, Spsb4, Nck1, Stag1, Dnajc13, Parp3, Cyb561d2, Rassf1, Mst1, Rnf123, Nicn1, Shisa5, Als2cl,
Tmie, ENSMUSG00000110751, Abhd5, Gpkow, Praf2, Gripap1, Timp1, ENSMUSG00000083290, Bcap31, Abcd1, Tab3, Yipf6, Jpx, ENSMUSG00000099189, 5530601H04Rik, Diaph2, Gm15201, ENSMUSG00000080394, Gm23786, Bmx, Tceanc, Gm1720, Lypla1, Gm37988, Tcea1,
Atp6v1h, Pcmtd1, Mybl1, Cspp1, Slco5a1, Ncoa2, Rpl7, Stau2, Defb44-ps, Paqr8, 6720483E21Rik, Kcnq5, Mir30a, Ogfrl1, Fam135a, Gm37580, Prim2, 1700001G17Rik, Bend6, Vwa3b, Unc50, Coa5, Mgat4a, Mrpl30, Mitd1,
Txndc9, Rev1, ENSMUSG00000103531, Rpl31, Cnot11, ENSMUSG00000102985, Il1rl1, Il18rap, Slc9a2, ENSMUSG00000101395, Ercc5, Col5a2, Tmeff2, Nabp1, Osgepl1, Gm18800, ENSMUSG00000102642, Coq10b, ENSMUSG00000103030, Mob4, Mars2, Clk1, Ppil3, Ndufb3, Hycc2,
Stradb, Trak2, Ica1l, Nbeal1, Abi2, ENSMUSG00000093843, Arpc2, Aamp, Pnkd, Zfp142, Bcs1l, Zfand2b, Gm50472, Dnajb2, Gmppa, Chpf, Tmem198, Stk11ip, Ap1s3, ENSMUSG00000104497, Serpine2, Gm37210, Armc9, Nucleolin, ENSMUSG00000073627,
Gm37541, Usp40, Ugt1a6b, ENSMUSG00000099848, LOC102637806, Gm28721, Otos, Capn10, Hdlbp, Thap4, Atg4b, D2hgdh, Fam174a, St8sia4, Slco4c1, Panct2, Zcchc2, Gm7160, Bcl2, Serpinb12, Gm8080, Serpinb3a, Gm15391, Gm28189, Insig2,
Gm37174, Ccnt2, 2900009J06Rik, Ubxn4, Slc41a1, Nucks1, F730311O21Rik, Tmcc2, Dstyk, Ppp1r15b, Gm26616, Adipor1, Rabif, Ptprv, Ptpn7, Lmod1, Crb1, Tpr, Odr4, ENSMUSG00000096851, 2810414N06Rik, 1700025G04Rik, Lamc1, Shcbp1l, Dhx9,
Acbd6, Rc3h1, 2810442N19Rik, Slc19a2, Tiprl, Mpzl1, Creg1, Tmco1, Pbx1, Nos1ap, Atf6, ENSMUSG00000053925, Dusp12, Gm26620, Tomm40l, Fcer1g, Ppox, Usf1, Cd244a, Pigm, ENSMUSG00000093132, Gm15423, Sccpdh, Coq8a, Itpkb,
ENSMUSG00000055676, H3f3a, H3f3aos, Wdr26, Gm5533, Fbxo28, Dusp10, 1700056E22Rik, Hlx, Mtarc2, Rab3gap2, Eprs1, ENSMUSG00000097261, Esrrg, Kctd3, Flvcr1, ENSMUSG00000097845, Batf3, Gm38161, D730003I15Rik, Ints7, Dtl, Slc30a1, Gm10516, Gm37055,
ENSMUSG00000094131, Utp25, A130010J15Rik, Mir205, 4930503O07Rik, Cd46, ENSMUSG00000099208, Plekhg1, Gm22739, B430219N15Rik, Ppil4, Gm48614, Gm48728, Rab32, Ltv1, Aig1, Abracl, Gm33104, Gm48563, Ifngr1, Myb, Gm48386, ENSMUSG00000097739, Ccn2, Arhgap18,
Echdc1, ENSMUSG00000110830, Hddc2, Marcks, Tube1, Fam229b, Mfsd4b3-ps, Cdc40, Afg1l, Scml4, ENSMUSG00000111293, Gm48671, ENSMUSG00000111171, Prdm1, Gm47017, Ascc3, ENSMUSG00000112766, Gopc, Mcm9, Gm47917, Ccdc138, Mcu, ENSMUSG00000071280, Dnajb12, Hk1,
Hk1os, Dnajc12, ENSMUSG00000048185, Ado, Mrln, ENSMUSG00000052426, Ube2d1, Rsph14, Specc1l, Gstt2, Pcnt, Lss, Pttg1ip, Sumo3, Gm49325, Tspear, Trpm2, Cfap410, Icosl, Gatd3a, Trappc10, Agpat3, Rrp1, Cstb, Tektl1,
ENSMUSG00000111897, Arid3a, Tmem259, ENSMUSG00000095615, Abca7, Arhgap45, Pcsk4, Reep6, Uqcr11, Mob3a, Izumo4, Sf3a2, Plekhj1, Gng7, Cactin, Hmg20b, Mfsd12, Ncln, Gm10778, Gm4924, Gm4799, Nopchap1, Washc4, ENSMUSG00000111487, Tcp11l2,
Polr3b, ENSMUSG00000097309, Rtcb, Gas2l3, Scyl2, 1500026H17Rik, Gm47591, ENSMUSG00000098891, Rmst, Mir7688, Amdhd1, Usp44, ENSMUSG00000089146, Cradd, 2310039L15Rik, Ube2n, Eea1, Gm34574, LOC118567817, Cep290, Tmtc3, Mgat4c, Gm36997, Krr1, ENSMUSG00000089934,
Cpsf6, Rap1b, Dyrk2, Gns, Ppm1h, Usp15, ENSMUSG00000099088, Gm4129, Gm47862, Mettl1, Eef1akmt3, ENSMUSG00000086499, Stat6, ENSMUSG00000040195, ENSMUSG00000087163, Atp5f1b, Baz2a, Timeless, Stat2, Cs, Rnf41, Rpl41, Suox, Rab5b, Cd63,
Gm31793, Limk2, Morc2a, Tug1, Slc35e4, Ap1b1, Kremen1, Ccdc117, Mrps24, Urgcp, Ube2d-ps, Aebp1, Pold2, Nudcd3, A730071L15Rik, Gm24000, Tbrg4, Gm11979, Upp1, Zpbp, Fignl1, Sec61g, Pno1, Dnaaf10, Actr2,
Rab1a, Wdpcp, Mdh1, Usp34, Gm12066, Gm8098, Pank3, Rars1, Ccnjl, ENSMUSG00000045877, Pwwp2a, ENSMUSG00000092889, Clint1, Thg1l, Gm16170, Ifi47, Sqstm1, Rufy1, Msantd5l, Clk4, Rmnd5b, Sar1b, Ube2b, Gm12204, Vdac1,
Aff4, Shroom1, Gm74490, Fnip1, Lyrm7, ENSMUSG00000086020, Sh3bp5l, Rnf187, Flcn, ENSMUSG00000087249, Med9, Med9os, Top3a, Smcr8, Usp22, Rnf112, Epn2, Ncor1, Ubb, Trpv2, Zfp287, Map2k4, Gas7, Mir6406, Ntn1,
Borcs6, ENSMUSG00000072809, Per1, Aloxe3, Tnfsf13os, Polr2a, Nlgn2, Kctd11, Mir6924, Clec10a, Med31, 4930563E22Rik, Spns2, Ube2g1, Tax1bp3, Pafah1b1, Srr, Smg6, Rpa1, Smyd4, Mir22hg, Inpp5k, Vps53, Timm22, Abhd15,
Gm10392, Nufip2, Phf12, Eral1, Fam222b, Pigs, Slc13a2, Suz12, Rnf135, Zfp207, ENSMUSG00000109297, Ccl2, Slfn10, Slfn4, Wfdc17, Heatr6, Synrg, Dusp14, Dhrs11, 4930502E09Rik, Gm26439, Cltc, ENSMUSG00000096205, Mpo, Scpep1,
Mmd, Tob1, Samd14, Abi3, Gngt2, ENSMUSG00000085578, Mir10a, Hoxb3os, Mrpl10, Lrrc46, Tbkbp1, Npepps, Fbxl20, Med1, Cdk12, ENSMUSG00000098827, Ppp1r1b, Pgap3, Mien1, Ormdl3, Gm22059, Nr1d1, Gm11939, Krtap2-4, Rab5c,
Stat5b, Psmc3ip, Coa3, Psme3, Aarsd1, Rpl27, Rdm1, Mpp2, Slc25a39, Itga2b, Hexim1, Wnt9b, Nsf, Dcaf7, Tex2, ENSMUSG00000083356, Gm11715, C330019F10Rik, Prkar1a, Fam20a, Abca8b, Cdc42ep4, Rpl38, Cd300ld, Trim80,
Gga3, Mrps7, Caskin2, Myo15b, Erln, Galk1, H3f3b, Wbp2, Srp68, Rnf157, Prpsap1, Ube2o, Syngr2, Gm20708, Engase, Cbx8, Cep131, Bahcc1, P4hb, Mafg, Cenpx, Lrrc45, Gps1, Rfng, Fasn,
Slc16a3, Fn3k, Tbcd, Asxl2, 1110002L01Rik, Itsn2, Gm3625, Atad2b, Ldah, Msgn1, Rpl21-ps2, Lpin1, Slc66a3, ENSMUSG00000113093, Cpsf3, ENSMUSG00000062352, Rrm2, ENSMUSG00000113616, Gm20208, Dld, Slc26a4, Sypl1, Bzw2, Ankmy2, Crppa,
Ifrd1, Gm7008, Mir1938, Dnajb9, Mir5627, Pnpla8, Gm47096, Nova1, Heatr5a, ENSMUSG00000112412, Npas3, Egln3, Snx6, Ralgapa1, ENSMUSG00000046747, ENSMUSG00000092949, Brms1l, Pax9, Trappc6b, Pnn, Fbxo33, Fancm, Gm47870, Rps29, ENSMUSG00000099021,
ENSMUSG00000105788, ENSMUSG00000106279, Mgat2, Rpl36al, Tmx1, Gm48847, Dact1, Jkamp, L3hypdh, Pcnx4, Ppm1a, Hif1a, Wdr89, Mthfd1, Gm47525, Zbtb25, Mir5135, Rab15, Max, Fut8, ENSMUSG00000112150, Gphn, Gm48226, Tmem229b, Vti1b,
Exd2, Susd6, Gm47941, Cox16, Map3k9, ENSMUSG00000113303, Dpf3, Zfyve1, Numb, Acot1, Gm47447, Fam161b, Coq6, Rnf113a2, Aldh6a1, Lin52, Ttll5, Erg28, Ift43, Cipc, Gstz1, Pomt2, Sptlc2, Gm37980, ENSMUSG00000080680,
Tshr, Cep128, Sel1l, Flrt2, Zc3h14, Foxn3, Gm26839, Gm47206, Ppp4r3a, D130020L05Rik, Ubr7, Gm20604, Gon7, Gm28051, Gm16084, Ppp2r5c, Gm19605, Tecpr2, Cinp, Eif5, Coa8, Bag5, Cdca4, Ighv1-5, ENSMUSG00000098357,
ENSMUSG00000076688, Ighv1-42, Ighv1-62-2, Ighv1-63, ENSMUSG00000096020, ENSMUSG00000094075, Ighv1-84, ENSMUSG00000096150, Ncapg2, D430020J02Rik, Ptprn2, Sp4, Gdi2, Akr1c14, Akr1c12, Gm47507, Pitrm1, Wdr37, Gm48374, Lgals8, Lyst, Ggps1, Arid4b, Inhba, Mplkip,
Sugct, Amph, ENSMUSG00000076746, H2ac13, ENSMUSG00000105014, H3c10, Abt1, H4c8, Gm11335, H2bc8, H2ac8, H2bc6, ENSMUSG00000080741, Cmah, ENSMUSG00000084788, Ripor2, BC005537, Uqcrfs1, ENSMUSG00000113935, Gmds, ENSMUSG00000113965, D930007J09Rik, 4930447K03Rik, Psmg4, Fars2,
Lyrm4, Ssr1, Slc35b3, ENSMUSG00000096932, Gm9979, Gm47061, Tmem14c, Smim13, Tbc1d7, Dtnbp1, Gm47460, Fam8a1, ENSMUSG00000114681, Gm37238, Card19, Fgd3, Bicd2, Ippk, Cenpp, Nol8, Iars1, Cks2, Syk, Auh, Cltb,
Faf2, Sncb, Txndc15, Hnrnpa0, Hnrnpk, Rmi1, ENSMUSG00000021557, ENSMUSG00000114526, Ctla2b, Gm49392, Gm3325, Zfp808, Gm3604, ENSMUSG00000095876, ENSMUSG00000076246, Zfp935, ENSMUSG00000096098, Gm48812, Fancc, Ptch1, Zfp367, Gm47513, Zfp369, Zfp729b, Tent4a,
D030007L05Rik, ENSMUSG00000113909, D730050B12Rik, Clptm1l, Exoc3, Sdha, Ccdc127, Mctp1, ENSMUSG00000114554, Mef2c, Rps23, Zcchc9, Fam151b, Gm47216, Zbed3, Gfm2, Nsa2, ENSMUSG00000092116, Tnpo1, Map1b, Gm26559, ENSMUSG00000052293, Slc30a5, Gm54655, ENSMUSG00000104214,
Ppwd1, Cenpk, Gpbp1, Map3k1, Ankrd55, Il6st, Ndufs4, Paip1, Hmgcs1, Pdhb, Cep15, Gm49355, Il3ra, Gm48860, Chchd1, ENSMUSG00000097577, Plau, Vcl, Dusp13b, Gm23502, Comtd1, A430057M04Rik, Rps24, ENSMUSG00000114288, Pde12,
ENSMUSG00000096052, Mir7672, Selenok, Pbrm1, Gnl3, Nisch, Capn7, Ncoa4, Timm23, Ogdhl, Wdfy4, ENSMUSG00000115523, Mapk8, Wapl, ENSMUSG00000115007, Tspan14, Txndc16, Gpr137c, Styx, ENSMUSG00000115209, Gm48912, 4933425B07Rik, Gm49319, Wdhd1, Socs4,
Gm49150, Lgals3, Fbxo34, Tmem260, Ap5m1, Exoc5, Rnase10, Tox4, Rab2b, Mettl3, Mrpl52, Lrp10, ENSMUSG00000115767, Tm9sf1, Gm49747, Rabggta, Mcpt8, Gm8971, Xpo4, Nup58, ENSMUSG00000115627, Wdfy2, Mir8098, Prss52, 4930471C04Rik,
Extl3, Elp3, Ccdc25, Trim35, 1700001G11Rik, Dpysl2, Gm5464, Bnip3l, ENSMUSG00000098365, Gm20667, Nefl, Stc1, ENSMUSG00000114833, Vwa8, Uchl3, ENSMUSG00000092664, Gm31072, 1700100I10Rik, Gm49033, Dnajc3, Pcca, Ghr, Rpl37, Gm49095, Rictor,
Cplane1, Lmbrd2, Skp2, Mtmr12, Drosha, 6030458C11Rik, Otulinl, Marchf6, Rnf19a, Pabpc1, Ywhaz, Gm49282, Ncald, Gm8705, Klf10, ENSMUSG00000115407, ENSMUSG00000115761, Gm9920, ENSMUSG00000115200, Zhx2, 9130401M01Rik, ENSMUSG00000098308, Gm49241, Sla, Ago2,
Ly6e, Top1mt, Eef1d, Tigd5, Zfp623, Exosc4, Adck5, Vps28, Tonsl, 1110038F14Rik, Foxred2, Gm26329, ENSMUSG00000115854, Il2rb, Ankrd54, Polr2f, 1700088E04Rik, Csnk1e, Mrtfa, 4930483J18Rik, Xpnpep3, St13, Rbx1, Rangap1, Xrcc6,
Desi1, Mir33, Septin3, Pacsin2, Phf21b, Nup50, 5031439G07Rik, Atxn10, Zbed4, Selenoo, Plxnb2, Chkb, ENSMUSG00000079242, Gm44502, Pus7l, Irak4, Slc38a1, Slc38a4, Pced1b, Endou, Hdac7, Asb8, Ccnt1, ENSMUSG00000091050, Wnt1,
Rhebl1, Tuba1a, Gm49450, Bcdin3d, Gm25897, Tfcp2, Pou6f1, Gm49492, Spryd3, Sp7, Sp1, Prr13, Naa60, Gm20695, Crebbp, Pam16, Coro7, Anks3, Dnaaf8, Glyr1, Ubn1, Mettl22, Pmm2, Tmem186, Rmi2,
Txndc11, Gspt1, Mir1945, Ercc4, Cep20, Prkdc, Mcm4, Top3b, 2610318N02Rik, Mir130b, Mir301b, Sdf2l1, Snap29, Pi4ka, Crkl, Lztr1, Dgcr6, Ranbp1, Yeats2, Abcf3, Gm15760, Polr2h, Vps8, Tmem41a, Liph,
Fetub, Eif4a2, Snord2, Lpp, Il1rap, 4632428C04Rik, Atp13a3, Bdh1, Gm15743, Pigz, Gm49731, Tfrc, Tnk2, Parp9, Dtx3l, Kpna1, Fam162a, Mix23, Polq, Rabl3, Gtf2e1, Naa50, Atp6v1a, Cd200r1, Btla,
Cip2a, Dzip3, Cep97, Zbtb11, Pcnp, Col8a1, Riox2, Crybg3, Arl13b, Samsn1, Gm30790, Mir99ahg, Gm49226, Gm32624, Map3k7cl, Krtap14, Gm49708, Gm49709, ENSMUSG00000116582, Paxbp1, 4931406G06Rik, Ifnar1, ENSMUSG00000085337, Son, Gart,
Cryzl1, Itsn1, Atp5po, ENSMUSG00000087190, Rcan1, ENSMUSG00000097139, Gm48978, Dyrk1a, A630089N07Rik, Scaf8, Gm21926, Zdhhc14, 3300005D01Rik, Sod2, Lnpep, Zfp160, 9330136K24Rik, Zfp983, ENSMUSG00000117070, Bicdl2, Gm53023, ENSMUSG00000117488, Amdhd2, Abca3, Pgp,
Ndufb10, Meiob, Mapk8ip3, Ift140, Cramp1, Tsr3, Gnptg, Haghl, Antkmt, Wdr24, Decr2, Luc7l, Atp6v0e, Kifc5b, Phf1, Cuta, Fkbp5, Ppil1, Gm50068, Tmem217b, Tbc1d22b, Tmem217, Gm28052, ENSMUSG00000118157, U2af1,
Gm49999, Pdxk-ps, Akap8l, Wiz, Rasal3, Cyp4f41-ps, Zfp472, Zfp414, Rps18, Vps52, ENSMUSG00000083522, Gtf2h4, Nrm, Tnfrsf21, Enpp4, Gm17080, F630040K05Rik, Vegfa, Klc4, Mrpl2, Tbcc, Nfya, Rab5a, Kat2b, Sh3gl1,
Chaf1a, Ubxn6, Ticam1, Safb2, Safb, Ndufa11, Vmac, Khsrp, Vav1, A930002H24Rik, Pja2, Vapa, ENSMUSG00000117335, ENSMUSG00000073374, Wdr43, ENSMUSG00000117637, Birc6, Fam98a, Gm26124, Fez2, Strn, Heatr5b, ENSMUSG00000117394, Gm37555, Gm19689,
Pkdcc, Prepl, Camkmt, Six3, Gm28528, Srbd1, Pigf, Cript, Calm2, Gm1976, Gm20939, Gm6225, Gm26682, Epc1, Rab18, Esco1, Mir1901, ENSMUSG00000097440, Gprasp3, Npc1, Aqp4, B4galt6, Rnf138, Mapre2, ENSMUSG00000086287,
Mocos, Iws1, Epb41l4aos, Gm23639, Brd8, Kif20a, Sil1, Gm50149, Dnajc18, Hbegf, Slc35a4, Apbb3, ENSMUSG00000065145, Pcdh1, Dele1, 1700086O06Rik, Gm23205, Yipf5, Gm54728, ENSMUSG00000118002, Sema6a, ENSMUSG00000086600, Snx2, Cep120, Gm33732,
Prrc1, ENSMUSG00000086607, Chsy3, Smim3, Slc26a2, Pcyox1l, Gm26972, Onecut2, Chmp1b, Gm50169, Cidea, B430212C06Rik, Cep192, 4930549G23Rik, Rnmt, Mims1, Poli, ENSMUSG00000076229, ENSMUSG00000117754, 9030625G05Rik, Dym, Smad2, Ier3ip1, ENSMUSG00000117732, Haus1,
Epg5, ENSMUSG00000117888, Gm50416, Bhmt1b, Gm50404, Rttn, Mir6359, Ppp6r3, Ndufv1, Rps6kb2, Clcf1, ENSMUSG00000117873, Kdm2a, Rbm14, Gm21992, Rin1, Eif1ad, Banf1, ENSMUSG00000117966, Kat5, ENSMUSG00000098974, Tigd3, Cdc42ep2, Cdca5, Zfpl1,
Gm50151, ENSMUSG00000052188, Slc22a6, Slc3a2, Gm25855, ENSMUSG00000108414, Bscl2, Rab3il1, Tmem109, Ms4a7, Ms4a6b, ENSMUSG00000100529, Cep78, C130060C02Rik, Ostf1, Nmrk1, Rorb, Anxa1, Gm52981, Zfand5, Klf9, Apba1, Tjp2, Pabir1, Pip5k1b,
ENSMUSG00000117979, Dock8, Plpp6, Spata6l, Jak2, Ranbp6, Uhrf2, Cstf2t, Minpp1, Gm54639, Lipa, Fra10ac1, Entpd1, Hps1, Gm16244, Erlin1, Chuk, Bloc1s2, Gm50334, Scd1, Mir6405, Sfxn3, Tlx1, Lbx1, Armh3,
4930505N22Rik, Hps6, Ldb1, Fbxl15, Cuedc2, Mir146b, Sufu, Gm50339, Sh3pxd2a, Sfr1, Gsto1, ENSMUSG00000092966, Itprip, Cfap58, Xpnpep1, Smndc1, ENSMUSG00000117768, Gm16298, Ccdc186, Gm29261, Rab11fip2, ENSMUSG00000091378, ENSMUSG00000043623, Prdx3, Grk5,
Zfp950, Cdnf, Msantd7, Hspa14, Optn, Sec61a2, ENSMUSG00000085818, Taf3, ENSMUSG00000103570, Itih5, Gm37520, Gm13291, ENSMUSG00000103321, Rbm17, Ankrd16, Fbh1, Mindy3, Hacd1, Stam, Stamos, Mllt10, Dnajc1, 4930447M23Rik, Etl4, Pdss1,
ENSMUSG00000069136, Acbd5, Pnpla7, Mrpl41, Nrarp, Ndor1, Tmem203, Tmem141, Ubac1, Tmem250, Sec16a, 0610009E02Rik, Cacfd1, Slc2a6, Gfi1b, Tsc1, Ak8, Spaca9, Slc27a4, Tbc1d13, Nup188, Dolk, Miga2, Crat, Ntmt1,
Fnbp1, Uck1, Ciz1, Bbln, Dpm2, Cdk9, Mir2861, Mir3960, Ttc16, Ptrh1, ENSMUSG00000052951, Mapkap1, Gsn, Morn5, Ndufa8, ENSMUSG00000081496, Zbtb6, Nek6, Ppp6c, Qtman, Acvr2a, Orc4, Mbd5, Epc2, ENSMUSG00000085357,
Mmadhc, Gm13483, Rbm43, Baz2b, Cd302, Tank, Ttc21b, Scn1a, Gm13629, Cers6, Dhrs9, Lrp2, Ppig, ENSMUSG00000084794, Gpr155, ENSMUSG00000087176, Wipf1, Chn1, Atf2, Atp5mc3, Lnpk, ENSMUSG00000087205, Evx2, Mtx2, Frzb,
Itgav, Tfpi, Ctnnd1, Med19, Tmx2, Gm28635, Clp1, Mtch2, Slc39a13, Spi1, Arfgap2, Harbi1, Atg13, Chrm4, Pex16, Cry2, Slc35c1, Gm10801, Commd9, ENSMUSG00000083495, Hipk3, Pax6, Mpped2, Bdnf, Or4k51,
Nop10, ENSMUSG00000099470, Rmdn3, Rhov, Chac1, Nusap1, Gm28042, ENSMUSG00000087458, Jmjd7, Zfp106, Stard9, Cdan1, AV039307, Ttbk2, Tmem62, ENSMUSG00000105465, Trp53bp1, Pdia3, Catsper2, Gm22953, Wdr76, Mfap1a, Frmd5, Cep152, Atp8b4,
Trpm7, Ciao1, Tmem127, Stard7, ENSMUSG00000103957, Mrps5, Bub1, Idh3b, Mrps26, 4930473A02Rik, Tmem230, Tmx4, Plcb1, Plcb4, ENSMUSG00000085071, Macrod2, Snx5, Mgme1, Polr3f, Dzank1, Cfap61, Kiz, Napb, Acss1, Scrt2,
Srxn1, Tbc1d20, Trib3, 6820408C15Rik, Zcchc3, Bcl2l1, Xkr7, Kif3b, ENSMUSG00000079001, Bpifb5, Raly, Ahcy, ENSMUSG00000109877, Dynlrb1, Trpc4ap, Edem2, Mmp24os1, Uqcc1, Ergic3, 6430550D23Rik, Dlgap4, 4930405A21Rik, Ndrg3, Tti1, Rprd1b,
ENSMUSG00000104628, Top1, Plcg1, Lpin3, Gm16751, Ift52, Oser1, ENSMUSG00000099632, Ttpal, Ywhab, Gm14302, Gm20458, Acot8, Zswim3, Spata25, Zfp335, Zfp335os, Ncoa5, Slc2a10, Arfgef2, Ptpn1, ENSMUSG00000087648, Adnp, Nfatc2, Zfp217,
Vapb, Ppp1r3d, Fam217b, Psma7, Ss18l1, Adrm1, Slco4a1, Ogfr, Rtel1, Zgpat, Arfrp1, Pex2, Mrps28, Tpd52, Pag1, Ca2, Cp, Gyg1, Gm29137, Gm43672, Tbl1xr1, Fndc3b, Tnik, Phc3, Mfn1,
Ndufb5, Mrpl47, Gm29135, Atp11b, Dcun1d1, ENSMUSG00000085655, Mccc1os, Acad9, Gm5148, 6430590A07Rik, ENSMUSG00000105258, Jade1, D3Ertd751e, Sclt1, Gm37399, Gm38200, Maml3, Gm37170, Gm20750, Spart, Dclk1, Rnf13, ENSMUSG00000106553, Gm16129, Plch1,
Tiparp, Ccnl1, Gm37305, Gfm1, Il12a, Golim4, Gm37256, Gm24150, Fnip2, 4930589L23Rik, Map9, ENSMUSG00000087902, Gm26771, Rps3a1, Gm37933, Lrba, Dclk2, Mettl25b, Isg20l2, Gpatch4, Iqgap3, Pmf1, Rusc1, Muc1, Adar,
Chrnb2, Ltap1, Ubap2l, Gm53012, Tpm3, Crtc2, Ilf2, Snapin, S100a3, S100a2, S100a6, Sprr1a, Mrpl9, Oaz3, Gabpb2, Gm16740, Mllt11, Golph3l, Gm42671, Adamtsl4, Ciart, Fcgr1, ENSMUSG00000097299, ENSMUSG00000097539, Ankrd35,
Zfp697, Gm43121, Atp1a1, Slc22a15, A230001M10Rik, Gm42679, Csde1, Magi3, ENSMUSG00000104973, Gm29560, Mov10, St7l, Capza1, Wdr77, Atp5pb, Gm42890, Cd53, Csf1, ENSMUSG00000106359, ENSMUSG00000089664, Ampd2, Gm12500, Gnat2, Amigo1, Psma5,
ENSMUSG00000085102, Sort1, Gm12523, Psrc1, Gm12522, Olfm3, Extl2, Slc30a7, Gpr88, Slc35a3, Agl, Frrs1, Palmd, 4930455H04Rik, Alg14, Usp53, Synpo2, Snora24, ENSMUSG00000104960, Ndst4, Camk2d, Ank2, Gm16958, Neurog2, Rpl34,
Gm42997, Gm42449, Npnt, Ints12, Gstcd, Ppa2, Gm43254, Tet2, Gm42567, ENSMUSG00000097031, Cisd2, Ube2d3, 4930539J05Rik, Adh5, Metap1, Eif4e, Pkn2, 9530052C20Rik, Gm43646, Lmo4, Odf2l, ENSMUSG00000105619, Prkacb, Dnajb4, Rabggtb,
Gm43400, Lrriq3, Fpgt, Gm37482, Srsf11, Lyn, Plag1, Chchd7, Cfap418, Trp53inp1, Gem, Pdp1, 1700123M08Rik, Rbm12b2, Gm24068, Tmem64, Nbn, Ripk2, Parail, Nkain3, Ndufaf4, Ufl1, ENSMUSG00000087049, Mdn1, ENSMUSG00000081592,
Ube2j1, 4933421O10Rik, Zfp292, Ndufb6, Nfx1, Aqp3, Nol6, Ubap1, Kif24, Nudt2, Galt, Il11ra1, Pigo, Stoml2, Unc13b, Glipr2, Gne, Zbtb5, Slc25a51, Tdrd7, Trmo, Tbc1d2, Alg2, Sec61b, Erp44,
Invs, ENSMUSG00000080850, Or13c9, Tal2, Tmem38b, Ctnnal1, E130308A19Rik, Hdhd3, Orm1, Gm11751, Megf9, Gm11250, Kdm4c, ENSMUSG00000085482, Frem1, Psip1, Gm26968, Acer2, Focad, ENSMUSG00000054351, Gm12602, Cdkn2a, Jun, ENSMUSG00000085710, Atg4c,
Pde4b, Dhcr24, Ssbp3, Mrpl37, Cyb5rl, 4933424M12Rik, Tut4, Orc1, Prpf38a, Cc2d1b, Gm12743, Gm12811, 9630013D21Rik, Cdkn2c, Mob3c, Rad54l, ENSMUSG00000028698, Mast2, Toe1, ENSMUSG00000095676, Rnf220, 9530034E10Rik, Hivep3, Exo5, Macf1,
Mycbp, ENSMUSG00000084757, Yrdc, 1110065P20Rik, Dnali1, Snip1, Zc3h12a, Mrps15, Ago3, Ago1, Zmym4, Sfpq, Smim12, Zcchc17, Snrnp40, Mecr, ENSMUSG00000077323, Gm28872, Eya3, Xkr8, Stx12, Fam76a, Gpr3, Map3k6, Tmem222,
Tent5b, Gpatch3, Pigv, Sh3bgrl3, Cep85, Stmn1, ENSMUSG00000092812, Paqr7, Maco1, Tmem50a, Rcan3, Eloa, Zfp46, Hnrnpr, Zbtb40, ENSMUSG00000101493, Hp1bp3, Pla2g2c, Ubxn10, Otud3, Capzb, Rcc2, Cplane2, ENSMUSG00000103366, Hspb7,
Zbtb17, Fblim1, Plekhm2, Ddi2, Gm13053, Pdpn, Pik3cd, Gm13065, Spsb1, Plekhg5, Hes3, Pex10, Ccnl2, AW011738, Pex1, Rbm48, ENSMUSG00000080515, Dmtf1, Gm6650, ENSMUSG00000085352, Pclo, Gm29254, Napepld, Orc5, 6030443J06Rik,
ENSMUSG00000105987, Rint1, Tomm7, ENSMUSG00000086769, Cdk5, Agap3, ENSMUSG00000089475, ENSMUSG00000077832, Galnt11, Kmt2c, Insig1, Gm26608, Emilin1, Khk, Mpv17, Nrbp1, Gm9970, Ift172, ENSMUSG00000107015, Rbks, Yes1, Gm43852, Pisd, Uvssa, Fam53a,
ENSMUSG00000097271, Slbp, ENSMUSG00000106834, Tmem129, Tacc3, Nelfa, Rnf4, Nop14, Grk4, Lrpap1, Tada2b, Cfap184, Tbc1d14, Cpeb2, Gm7854, Gm43020, Ncapg, 1600023N17Rik, Sepsecs, Rell1, ENSMUSG00000093029, Fam114a1, Mir574, Lias, Rpl9,
Smim14, Gm43552, ENSMUSG00000107195, N4bp2, 9130230L23Rik, Tmem33, Gm40314, Slc30a9, Shisa3, ENSMUSG00000106947, Atp8a1, Gm5108, Guf1, ENSMUSG00000107291, Gm42569, Gm43499, Ociad1, Dcun1d4, Gm43799, Clock, Cracd, ENSMUSG00000103529, Aasdh, ENSMUSG00000072852, Polr2b,
Noa1, Cenpc1, ENSMUSG00000106282, Utp3, Dck, Cxcl2, Cdkl2, Scarb2, Shroom3, Ccng2, Bmp2k, Gm9484, Antxr2, ENSMUSG00000089809, Hnrnpd, Wdfy3, ENSMUSG00000106492, Arhgap24, 1700016H13Rik, ENSMUSG00000097877, Sparcl1, Gbp11, Gm43592, Rpl5, Ccdc18,
Tmed5, Tmem175, Gak, Crlf2, Gm35315, Gtpbp6, Pgam5, Fbrsl1, Galnt9, Pitpnb, ENSMUSG00000099219, Gm27680, ENSMUSG00000105376, Tpst2, Iscu, Selplg, Coro1c, Ung, Fam222a, Ankrd13a, Pop5, Rnf10, ENSMUSG00000081282, 1110006O24Rik, Rab35,
Taok3, Rfc5, ENSMUSG00000086075, Ksr2, Spring1, Rnft2, Med13l, Ddx54, Rita1, Hectd4, Tmem116, Acad12, Ppp1cc, Fam216a, Gpn3, Arpc3, Camkk2, Gm43684, Orai1, ENSMUSG00000106555, Gm49027, Clip1, Hcar2, Ubc, Gm10382,
Aacs, Slc15a4, Gm43474, Mrps17, Vkorc1l1, Gusb, Sbds, Gtf2i, Lat2, Bcl7b, Por, Cux1, Ift22, Vgf, Pop7, 9130604C24Rik, Epo, Gnb2, ENSMUSG00000090873, Pcolce, Fbxo24, ENSMUSG00000029720, Lrch4, Agfg2, Mepce,
Zcwpw1, Zkscan1, Cnpy4, Taf6, Lamtor4, A430033K04Rik, Prkar1b, Sun1, Gpr146, C130050O18Rik, Chlsn, Grifin, Sdk1, ENSMUSG00000097947, Ap5z1, Spdye4b, Rbak, Usp42, Ccz1, ENSMUSG00000093856, Lmtk2, Kpna7, Arpc1a, Lnx2, Gm15409,
Asb4, 1700019G24Rik, Phf14, Tmem106b, Foxp2, Gm29591, St7, ENSMUSG00000098525, ENSMUSG00000098567, ENSMUSG00000098874, Fam3c, Gcc1, Snd1, Irf5, Slc35b4, Bpgm, Cald1, Agbl3, Slc23a4, Cnot4, Luc7l2, Mkrn1, Gm10244, Ndufb2, Gm16272,
Braf, Gm44470, Ezh2, Pdia4, Tra2a, C530044C16Rik, Skap2, Gm44077, Hoxa10, Chn2, Znrf2, Ggct, Ppm1k, Nap1l5, BB365896, Gm45060, Tnip3, Sh2d6, Aup1, Htra2, Mob1a, Nagk, Paip2b, Zfp638, Pradc1,
Alms1, Dusp11, 4930553P18Rik, C87436, Aak1, 2610306M01Rik, Gm44198, Aplf, E230015B07Rik, Rab7, ENSMUSG00000107561, Abtb1, Gm15612, Chchd6, Zxdc, Nup210, ENSMUSG00000097693, 1810044D09Rik, Tmem43, Chchd4, Slc6a6, Mrps25, Rbsn, Prickle2, Gm15737,
Kbtbd8, ENSMUSG00000085413, Gm20696, Eif4e3, ENSMUSG00000097834, Il5ra, Setd5, Gt(ROSA)26Sor, Sec13, Pparg, Raf1, ENSMUSG00000107994, Tmem40, Washc2, 9530062K07Rik, Marchf8, Gm44957, Zfp637, Hnrnpf, Lrtm2, Gm15856, M6pr, Aicda, Clec4e, C1s1,
Lpcat3, Mlf2, Chd4, Mrpl51, Ncapd2, ENSMUSG00000030337, Ndufa9, Ccnd2, Gm43635, Parp11, Tulp3, Gm26770, ENSMUSG00000107946, Gm47861, Gabarapl1, ENSMUSG00000097675, Gm44243, Klra2, Gm17088, Bcl2l14, 2810454H06Rik, Lockd, Gm43969, BC049715, Pde6h,
ENSMUSG00000107734, Strap, Mgst1, Pik3c2g, Pyroxd1, 4930579D09Rik, Sox5os2, Tarm1, Leng1, Gm15929, Pira2-ps1, Leng8, D030047H15Rik, Leng9, Isoc2a, Zfp524, Gm44973, Zfp865, Gm45133, Zfp28, Zfp954, ENSMUSG00000110243, Zscan22, Zfp446, Chmp2a,
Napa, Kptn, Inafm1, Bbc3, Dact3, 9330104G04Rik, Gng8, Ptgir, Ppp5c, Zfp180, Zfp235, Irgq, Gm4598, Zfp526, Sptbn4, Pld3, 2310022A10Rik, Akt2, Gm44684, Zfp607b, Plekhg2, Rasgrp4, Fam98c, ENSMUSG00000099098, Kcnk6,
Dpf1, Zfp84, Gm44872, Gm26920, Zfp566, Tbcb, Polr2i, 1700020L13Rik, Wdr62, Hcst, Arhgap33, Hspb6, Proser3, Mir9769, Psenen, U2af1l4, Gm49396, Rbm42, Usf2, Gm17077, Hpn, Gpatch1, ENSMUSG00000097509, Nudt19, Ccne1,
Etfb, Etfbl, Cd33, 1700028J19Rik, 2410002F23Rik, Gm28496, Emc10, Garin5a, Gm44646, Nr1h2, Akt1s1, Tbc1d17, Mir707, Ptov1, Ap2a1, Scaf1, Flt3l, Snrnp70, Gys1, Ruvbl2, Ppp1r15a, ENSMUSG00000110357, Rpl18, Nomo1, Gm5331,
Uevld, Spty2d1, Gm32031, Zdhhc13, Prmt3, Nipa2, ENSMUSG00000087178, ENSMUSG00000093170, Mtmr10, Mphosph10, Mcee, ENSMUSG00000109329, Fam174b, ENSMUSG00000091890, AU020206, Det1, ENSMUSG00000108791, Fanci, Hddc3, Crtc3, BC048679, Btbd1, Mex3b, ENSMUSG00000109383, Gm22177,
Ctsc, Pcf11, Ddias, Prcp, Nars2, C230038L03Rik, Ndufc2, Omp, Lrrc32, Thap12, ENSMUSG00000086477, ENSMUSG00000109149, Neu3, Mrpl48, Rab6a, Relt, P2ry2, Fchsd2, Atg16l2, Arap1, ENSMUSG00000110301, Pgap2, Nup98, Rrm1, Or52u1,
Fhip1b, Gm45885, Dnhd1, Taf10, Ppfibp2, Tmem9b, 4930431P19Rik, Dennd5a, Zbed5-ps, Gm45355, A730082K24Rik, Gm45020, Sox6, Snord14a, Rps13, Gm44777, Rps15a, Smg1, 4930583K01Rik, Eef2k, Gga2, Prkcb, Gm45847, Gm45846, Tnrc6a
